# ovarian carcinoma

Organism: Rattus norvegicus
Source: Alliance of Genome Resources disease annotations
Evidence codes: IEA electronic annotation; IEP expression pattern

An ovarian cancer that has material basis in epithelial tissue and is located in the ovary.

Associated genes (48):
- Akt2 (AKT serine/threonine kinase 2): implicated via orthology, IEA based on AKT2 (Hsa)
- Amh (anti-Mullerian hormone): implicated via orthology, IEA based on AMH (Hsa)
- Bmp7 (bone morphogenetic protein 7): marker via orthology, IEA based on BMP7 (Hsa)
- Cabin1 (calcineurin binding protein 1): implicated via orthology, IEA based on CABIN1 (Hsa)
- Camk2n1 (calcium/calmodulin-dependent protein kinase II inhibitor 1): implicated via orthology, IEA based on CAMK2N1 (Hsa)
- Casp6 (caspase 6): implicated via orthology, IEA based on CASP6 (Hsa)
- Cav1 (caveolin 1): marker via orthology, IEA based on CAV1 (Hsa)
- Ccnd1 (cyclin D1): implicated via orthology, IEA based on CCND1 (Hsa)
- Ccne1 (cyclin E1): marker, IEP PMID:12713563
- Ccng1 (cyclin G1): implicated via orthology, IEA based on CCNG1 (Hsa)
- Ccr5 (C-C motif chemokine receptor 5): marker via orthology, IEA based on CCR5 (Hsa)
- Dusp1 (dual specificity phosphatase 1): marker via orthology, IEA based on DUSP1 (Hsa)
- Edn1 (endothelin 1): marker via orthology, IEA based on EDN1 (Hsa)
- Hdac3 (histone deacetylase 3): marker via orthology, IEA based on HDAC3 (Hsa)
- Hras (HRas proto-oncogene, GTPase): implicated via orthology, IEA based on Ras85D (Dme)
- Hrasl1 (HRas proto-oncogene, GTPase like 1): implicated via orthology, IEA based on Ras85D (Dme)
- Il13 (interleukin 13): marker via orthology, IEA based on IL13 (Hsa)
- Kiss1 (KiSS-1 metastasis-suppressor): marker via orthology, IEA based on KISS1 (Hsa)
- Klk13 (kallikrein related-peptidase 13): marker via orthology, IEA based on KLK13 (Hsa)
- Kras (KRAS proto-oncogene, GTPase): implicated via orthology, IEA based on Ras85D (Dme)
- L1cam (L1 cell adhesion molecule): implicated via orthology, IEA based on L1CAM (Hsa) | marker via orthology, IEA based on L1CAM (Hsa)
- Letmd1 (LETM1 domain containing 1): marker via orthology, IEA based on LETMD1 (Hsa)
- Map2k1 (mitogen activated protein kinase kinase 1): marker via orthology, IEA based on MAP2K1 (Hsa)
- Map2k6 (mitogen-activated protein kinase kinase 6): implicated via orthology, IEA based on MAP2K6 (Hsa)
- Mir23b (microRNA 23b): implicated via orthology, IEA based on MIR23B (Hsa)
- Mmp13 (matrix metallopeptidase 13): marker via orthology, IEA based on MMP13 (Hsa) | implicated via orthology, IEA based on MMP13 (Hsa)
- mt-Cytb (cytochrome b, mitochondrial): implicated via orthology, IEA based on MT-CYB (Hsa)
- Mtus1 (microtubule associated scaffold protein 1): marker via orthology, IEA based on MTUS1 (Hsa)
- Muc16 (mucin 16, cell surface associated): marker, IEP PMID:20356397
- Ncoa4 (nuclear receptor coactivator 4): marker via orthology, IEA based on NCOA4 (Hsa)
- Nme2 (NME/NM23 nucleoside diphosphate kinase 2): marker via orthology, IEA based on NME2 (Hsa)
- Nme2-ps1 (NME/NM23 nucleoside diphosphate kinase 2, pseudogene 1): marker via orthology, IEA based on NME2 (Hsa)
- Nras (NRAS proto-oncogene, GTPase): implicated via orthology, IEA based on Ras85D (Dme)
- Pak1 (p21 (RAC1) activated kinase 1): marker via orthology, IEA based on PAK1 (Hsa)
- Prkca (protein kinase C, alpha): marker via orthology, IEA based on PRKCA (Hsa)
- Prkci (protein kinase C, iota): marker via orthology, IEA based on PRKCI (Hsa) | implicated via orthology, IEA based on aPKC (Dme)
- Prkcz (protein kinase C, zeta): implicated via orthology, IEA based on aPKC (Dme)
- Ptk2 (protein tyrosine kinase 2): marker via orthology, IEA based on PTK2 (Hsa)
- Rhoa (ras homolog family member A): marker via orthology, IEA based on RHOA (Hsa)
- Rhoc (ras homolog family member C): marker via orthology, IEA based on RHOC (Hsa)
- Six1 (SIX homeobox 1): marker via orthology, IEA based on SIX1 (Hsa)
- Smad2 (SMAD family member 2): marker via orthology, IEA based on SMAD2 (Hsa)
- Socs1 (suppressor of cytokine signaling 1): implicated via orthology, IEA based on SOCS1 (Hsa)
- Socs2 (suppressor of cytokine signaling 2): implicated via orthology, IEA based on SOCS2 (Hsa)
- Stk11 (serine/threonine kinase 11): implicated via orthology, IEA based on STK11 (Hsa)
- Tff1 (trefoil factor 1): marker via orthology, IEA based on TFF1 (Hsa)
- Timp4 (TIMP metallopeptidase inhibitor 4): marker via orthology, IEA based on TIMP4 (Hsa)
- Vegfd (vascular endothelial growth factor D): marker via orthology, IEA based on VEGFD (Hsa)

Further genes annotated to more specific terms (13):
- Wt1 (WT1 transcription factor)
- Pten (phosphatase and tensin homolog)
- Cyp24a1 (cytochrome P450, family 24, subfamily a, polypeptide 1)
- Ccnd3 (cyclin D3)
- Arhgef10l (Rho guanine nucleotide exchange factor 10 like)
- Tp53 (tumor protein p53)
- Ncam1 (neural cell adhesion molecule 1)
- Bsg (basigin)
- Map2k4 (mitogen activated protein kinase kinase 4)
- Pramef12 (PRAME family member 12)
- Pramex1 (PRAME like, X-linked 1)
- Ehf (ets homologous factor)
- Arid1a (AT-rich interaction domain 1A)

Identifier: DOID:4001
Parent terms: is a malignant ovarian surface epithelial-stromal neoplasm; is a carcinoma
Child terms with annotated genes: ovarian serous carcinoma (7); ovarian clear cell carcinoma (1); ovary adenocarcinoma (6)
